Phenotype: abnormal pulmonary collagen fibril morphology
Species: Mus musculus
Database: Mouse Genome Informatics, Mammalian Phenotype annotations of single-gene genotypes
Description: any structural anomaly of the connective tissue bundles in the extracellular matrix of pulmonary tissue that are composed of collagen, and play a role in tissue strength and elasticity
Identifier: MP:0011641
Synonyms: abnormal lung collagen fibril morphology
Parent terms: is a abnormal lung morphology

Genes whose perturbation gives this phenotype (1):
- Cdo1 (cysteine dioxygenase 1, cytosolic): Cdo1<tm1.1Mhst>/Cdo1<tm1.1Mhst> PMID:21693692
